Phenotype: Albinism
Organism: Homo sapiens
Source: Human Phenotype Ontology gene annotations
An abnormal reduction in the amount of pigmentation (reduced or absent) of skin, hair and eye (iris and retina).
Identifier: HP:0001022
Synonyms: Achromasia
Parent terms: is a Hypopigmentation of hair; is a Generalized hypopigmentation

Genes with this phenotype in their diseases (19):
- AP3B1 (adaptor related protein complex 3 subunit beta 1): Hermansky-Pudlak syndrome 2 (OMIM:608233, 1/1)
- AP3D1 (adaptor related protein complex 3 subunit delta 1): Hermansky-Pudlak syndrome 10 (OMIM:617050, 1/1)
- BLOC1S3 (biogenesis of lysosomal organelles complex 1 subunit 3): Hermansky-Pudlak syndrome 8 (OMIM:614077, 6/6)
- BLOC1S5 (biogenesis of lysosomal organelles complex 1 subunit 5): Hermansky-Pudlak syndrome 11 (OMIM:619172, 2/2)
- DTNBP1 (dystrobrevin binding protein 1): Hermansky-Pudlak syndrome 7 (OMIM:614076)
- EDNRB (endothelin receptor type B): ABCD syndrome (OMIM:600501, 1/1)
- EPG5 (ectopic P-granules 5 autophagy tethering factor): Vici syndrome (OMIM:242840)
- HPS1 (HPS1 biogenesis of lysosomal organelles complex 3 subunit 1): Hermansky-Pudlak syndrome 1 (OMIM:203300)
- HPS3 (HPS3 biogenesis of lysosomal organelles complex 2 subunit 1): Hermansky-Pudlak syndrome 3 (OMIM:614072, 1/1)
- HPS4 (HPS4 biogenesis of lysosomal organelles complex 3 subunit 2): Hermansky-Pudlak syndrome 4 (OMIM:614073, 7/7)
- HPS5 (HPS5 biogenesis of lysosomal organelles complex 2 subunit 2): Hermansky-Pudlak syndrome 5 (OMIM:614074, 4/4)
- HPS6 (HPS6 biogenesis of lysosomal organelles complex 2 subunit 3): Hermansky-Pudlak syndrome 6 (OMIM:614075, 3/3)
- LRMDA (leucine rich melanocyte differentiation associated): oculocutaneous albinism type 7 (OMIM:615179)
- MC1R (melanocortin 1 receptor): oculocutaneous albinism type 2 (OMIM:203200)
- MITF (melanocyte inducing transcription factor): Waardenburg syndrome type 2A (OMIM:193510)
- OCA2 (OCA2 melanosomal transmembrane protein): oculocutaneous albinism type 2 (OMIM:203200)
- SLC45A2 (solute carrier family 45 member 2): oculocutaneous albinism type 4 (OMIM:606574); Oculocutaneous albinism type 4 (ORPHA:79435, frequent)
- TYR (tyrosinase): oculocutaneous albinism type 1B (OMIM:606952); oculocutaneous albinism type 1A (OMIM:203100); Oculocutaneous albinism type 1A (ORPHA:79431, very frequent); 1 more
- TYRP1 (tyrosinase related protein 1): oculocutaneous albinism type 3 (OMIM:203290)
